Gene list: mir23b
Organism: Homo sapiens
Source: Harmonizome dataset GeneRIF Biological Term Annotations
Set type: biological term
Association: gene-biological term associations from literature-supported statements describing functions of genes
Measurement: association by literature curation
microRNA 23b. microRNAs (miRNAs) are short (20-24 nt) non-coding RNAs that are involved in post-transcriptional regulation of gene expression in multicellular organisms by affecting both the stability and translation of mRNAs. miRNAs are transcribed by RNA polymerase II as part of capped and polyadenylated primary transcripts (pri-miRNAs) that can be either protein-coding or non-coding. The primary transcript is cleaved by the Drosha ribonuclease III enzyme to produce an approximately 70-nt stem-loop precursor miRNA (pre-miRNA), which is further cleaved by the cytoplasmic Dicer ribonuclease to generate the mature miRNA and antisense miRNA star (miRNA*) products. The mature miRNA is incorporated into a RNA-induced silencing complex (RISC), which recognizes target mRNAs through imperfect base pairing with the miRNA and most commonly results in translational inhibition or destabilization of the target mRNA. The RefSeq represents the predicted microRNA stem-loop. [provided by RefSeq, Sep 2009] (NCBI Entrez Gene Database, 407011)

Genes (22):
MIR27B, PRDX3, TAB2, MIR10B, AGO2, MYC, RAB27A, CHUK, IL17A, MET, RAB27B, PRODH, MIR23B, MIR130B, SELENON, MIR23A, VHL, RUNX2, TAB3, GLS, PTK2B, PLAU
